# Schaffer collateral - CA1 synapse

Organism: Rattus norvegicus
Source: Gene Ontology annotations
Aspect: cellular component
Evidence codes: EXP inferred from experiment; IDA direct assay; IEA electronic annotation; IEP expression pattern; IMP mutant phenotype; ISO sequence orthology; ISS sequence or structural similarity; NAS non-traceable author statement

A synapse between the Schaffer collateral axon of a CA3 pyramidal cell and a CA1 pyramidal cell.

Genes annotated directly (62):
- Prkcz (protein kinase C, zeta): is active in, IDA PMID:18667614; IMP PMID:18667614
- L1cam (L1 cell adhesion molecule): is active in, EXP PMID:7997264; IDA PMID:7997264; ISO | located in, IEA
- Pfn1 (profilin 1): is active in, IDA PMID:15654839
- Ctnnd1 (catenin delta 1): is active in, IDA PMID:12727444
- Gsk3b (glycogen synthase kinase 3 beta): is active in, IDA PMID:23864697; IMP PMID:23864697
- Calm1 (calmodulin 1): is active in, IDA PMID:22848456; NAS PMID:22848456 | located in, IEA
- Myo5c (myosin VC): located in, IEA
- Ncam1 (neural cell adhesion molecule 1): is active in, IDA PMID:7997264; IMP PMID:7997264
- Gipc1 (GIPC PDZ domain containing family, member 1): is active in, IDA PMID:16819522; ISO
- P2rx2 (purinergic receptor P2X 2): is active in, IDA PMID:16330549
- Prkci (protein kinase C, iota): is active in, EXP PMID:23511975; IDA PMID:23511975; IEP PMID:23511975; IMP PMID:23511975
- Stx4 (syntaxin 4): is active in, IDA PMID:20434989; IMP PMID:20434989; ISO | located in, IEA
- Gng7 (G protein subunit gamma 7): is active in, IDA PMID:12837624
- Adora3 (adenosine A3 receptor): is active in, EXP PMID:8987783; IDA PMID:8987783
- Trio (trio Rho guanine nucleotide exchange factor): is active in, IDA PMID:26858404; IMP PMID:26858404
- Pde4a (phosphodiesterase 4A): is active in, IDA PMID:27559174; IMP PMID:27559174
- Picalm (phosphatidylinositol binding clathrin assembly protein): is active in, IDA PMID:15558718
- Ptk2b (protein tyrosine kinase 2 beta): is active in, IDA PMID:20071509; IMP PMID:20071509
- Slc30a1 (solute carrier family 30 member 1): is active in, IDA PMID:24602382; IEP PMID:24602382
- Gria1 (glutamate ionotropic receptor AMPA type subunit 1): located in, NAS PMID:30872532
- Sh3gl2 (SH3 domain containing GRB2 like 2, endophilin A1): is active in, IDA PMID:11518713
- Bcr (BCR activator of RhoGEF and GTPase): is active in, ISO | part of, ISS
- Ntng1 (netrin G1): is active in, ISO | located in, IEA
- Ppfia1 (PPFI scaffold protein A1): is active in, IDA PMID:11931740; IMP PMID:11931740; IDA PMID:17419996
- Rala (RAS like proto-oncogene A): is active in, EXP PMID:19823667; IDA PMID:19823667; IMP PMID:19823667
- Snap91 (synaptosome associated protein 91): is active in, IDA PMID:15558718
- Adrb2 (adrenoceptor beta 2): is active in, IDA PMID:11441182
- Pcdh8 (protocadherin 8): is active in, EXP PMID:10383464; IDA PMID:10383464
- Slc16a7 (solute carrier family 16 member 7): is active in, IDA PMID:15749979
- Ghsr (growth hormone secretagogue receptor): is active in, EXP PMID:26153524; IDA PMID:26153524
- Rhob (ras homolog family member B): is active in, IEA
- Wnt5a (Wnt family member 5A): is active in, EXP PMID:26311509; IDA PMID:26311509; ISO
- Stxbp5 (syntaxin binding protein 5): is active in, IDA PMID:9620695; IEP PMID:9620695
- Slc6a7 (solute carrier family 6 member 7): is active in, IDA PMID:9870934; IEP PMID:9870934
- Myo5a (myosin VA): is active in, IDA PMID:18311135; IMP PMID:18311135
- Arpc2 (actin related protein 2/3 complex, subunit 2): is active in, IDA PMID:18509026
- Myo5b (myosin Vb): is active in, IDA PMID:18984164; IMP PMID:18984164; ISO | located in, IEA
- Sh3gl1 (SH3 domain containing GRB2 like 1, endophilin A2): is active in, IDA PMID:11518713
- Epha7 (Eph receptor A7): is active in, IDA PMID:26780036
- Fmr1 (fragile X messenger ribonucleoprotein 1): is active in, IDA PMID:9144248; ISO | located in, IEA
- Mmp9 (matrix metallopeptidase 9): is active in, EXP PMID:19047646; IDA PMID:19047646
- Ntng2 (netrin G2): is active in, ISO | located in, IEA
- Rab11a (RAB11a, member RAS oncogene family): is active in, IDA PMID:18045925; IMP PMID:18045925
- Exoc4 (exocyst complex component 4): is active in, IDA PMID:12738960
- Rnf216 (ring finger protein 216): is active in, IDA PMID:24945773
- AABR07013776.1: located in, IEA
- Lrrtm2 (leucine rich repeat transmembrane neuronal 2): is active in, IDA PMID:19285470; IEP PMID:19285470; IMP PMID:19285470
- Epn1 (Epsin 1): is active in, IDA PMID:16320245
- Ghrl (ghrelin and obestatin prepropeptide): is active in, IDA PMID:26153524; IMP PMID:26153524
- Calm2 (calmodulin 2): is active in, IDA PMID:22848456; NAS PMID:22848456 | located in, IEA
- Ralbp1 (ralA binding protein 1): is active in, EXP PMID:19823667; IDA PMID:19823667; IMP PMID:19823667
- Cacna1b (calcium voltage-gated channel subunit alpha1 B): is active in, EXP PMID:7832825; IDA PMID:7832825
- Cdc42 (cell division cycle 42): is active in, IDA PMID:21423166; IMP PMID:21423166
- Gria2 (glutamate ionotropic receptor AMPA type subunit 2): is active in, IDA PMID:11348590; IMP PMID:11348590; IDA PMID:28057533; ISO | located in, NAS PMID:30872532
- Abr (ABR activator of RhoGEF and GTPase): is active in, ISO | part of, ISS
- Stx1a (syntaxin 1A): is active in, IDA PMID:26903802
- Cdk5 (cyclin-dependent kinase 5): is active in, EXP PMID:17143272; IDA PMID:17143272; IMP PMID:17143272
- Syt11 (synaptotagmin 11): is active in, IDA PMID:22960622
- Apbb1 (amyloid beta precursor protein binding family B member 1): is active in, IDA PMID:16330549; ISO
- Calm3 (calmodulin 3): is active in, IDA PMID:22848456; NAS PMID:22848456 | located in, IEA
- Stat3 (signal transducer and activator of transcription 3): is active in, EXP PMID:22284190; IDA PMID:22284190; IMP PMID:22284190
- Nptn (neuroplastin): is active in, EXP PMID:10759566; IDA PMID:10759566

Genes annotated directly: is active in, ISO (75):
- Actb (actin, beta)
- Actg1 (actin, gamma 1)
- Actg1l1 (actin, gamma 1 like 1)
- Adcy1 (adenylate cyclase 1)
- Adcy8 (adenylate cyclase 8)
- Adgrl3 (adhesion G protein-coupled receptor L3)
- Adora2b (adenosine A2B receptor)
- Adrb1 (adrenoceptor beta 1)
- Akap12 (A-kinase anchoring protein 12)
- Anks1b (ankyrin repeat and sterile alpha motif domain containing 1B)
- Apba1 (amyloid beta precursor protein binding family A member 1)
- Arhgdia (Rho GDP dissociation inhibitor alpha)
- Baiap2 (BAR/IMD domain containing adaptor protein 2)
- Bsn (bassoon (presynaptic cytomatrix protein))
- Cacng8 (calcium voltage-gated channel auxiliary subunit gamma 8)
- Cadm1 (cell adhesion molecule 1)
- Camk2a (calcium/calmodulin-dependent protein kinase II alpha)
- Capzb (capping actin protein of muscle Z-line subunit beta)
- Cask (calcium/calmodulin dependent serine protein kinase)
- Ctnnb1 (catenin beta 1)
- Dcc (DCC netrin 1 receptor)
- Dgkb (diacylglycerol kinase, beta)
- Dgki (diacylglycerol kinase, iota)
- Dgkz (diacylglycerol kinase zeta)
- Dpysl2 (dihydropyrimidinase-like 2)
- Dtnbp1 (dystrobrevin binding protein 1)
- Efnb2 (ephrin B2)
- Fbxl20 (F-box and leucine-rich repeat protein 20)
- Gripap1 (GRIP1 associated protein 1)
- Grm1 (glutamate metabotropic receptor 1)
- Grm5 (glutamate metabotropic receptor 5)
- Hip1 (huntingtin interacting protein 1)
- Ina (internexin neuronal intermediate filament protein, alpha)
- Iqsec1 (IQ motif and Sec7 domain ArfGEF 1)
- Itgb1 (integrin subunit beta 1)
- Itpr1 (inositol 1,4,5-trisphosphate receptor, type 1)
- Kcnk2 (potassium two pore domain channel subfamily K member 2)
- Lrfn2 (leucine rich repeat and fibronectin type III domain containing 2)
- Lrp8 (LDL receptor related protein 8)
- Lrrc15 (leucine rich repeat containing 15)
- Lrrc4 (leucine rich repeat containing 4)
- Lrrc4c (leucine rich repeat containing 4C)
- Mapk8 (mitogen-activated protein kinase 8)
- Mapk9 (mitogen-activated protein kinase 9)
- Mpp2 (MAGUK p55 scaffold protein 2)
- Myo6 (myosin VI)
- Myo9a (myosin IXA)
- Nefh (neurofilament heavy chain)
- Nrxn1 (neurexin 1)
- P2rx3 (purinergic receptor P2X 3)
- Plat (plasminogen activator, tissue type)
- Plcg1 (phospholipase C, gamma 1)
- Plg (plasminogen)
- Plppr4 (phospholipid phosphatase related 4)
- Ppp3ca (protein phosphatase 3 catalytic subunit alpha)
- Prss12 (serine protease 12)
- Ptn (pleiotrophin)
- Ptpra (protein tyrosine phosphatase, receptor type, A)
- Ptprd (protein tyrosine phosphatase, receptor type, D)
- Ptprs (protein tyrosine phosphatase, receptor type, S)
- Rap2a (RAP2A, member of RAS oncogene family)
- Rgs19 (regulator of G-protein signaling 19)
- Rock1 (Rho-associated coiled-coil containing protein kinase 1)
- Rock2 (Rho-associated coiled-coil containing protein kinase 2)
- Slc1a1 (solute carrier family 1 member 1)
- Slc9a6 (solute carrier family 9 member A6)
- Snx27 (sorting nexin 27)
- Stx3 (syntaxin 3)
- Syn2 (synapsin II)
- Synj1 (synaptojanin 1)
- Synpo (synaptopodin)
- Syp (synaptophysin)
- Tnr (tenascin R)
- Tubb2b (tubulin, beta 2B class IIb)
- Ube2i (ubiquitin-conjugating enzyme E2I)

Genes annotated directly: is active in, IEA; ISO (25):
Pafah1b1 Shank1 Cplx1 Neto1 Notch1 Dvl1 Cacng3 Epha4 Syn1 Eea1 Nefl Prkar1b Wnt7a Syngr1 Cdh11 Gabrb1 Atg5 Gabbr1 Apba2 Cacng2 Fyn Gsg1l Iqsec2 Chrm1 Pfn2

Complexes and other annotated entities (1):
- GluA1-GluA2 AMPA receptor complex: located in, NAS PMID:30872532

Identifier: GO:0098685
Parent terms: is a synapse
